# SNX20

Organism: Homo sapiens
Source: miEAA, miRTarBase mature

microRNAs (13):
- hsa-miR-3116
- hsa-miR-550a-5p
- hsa-miR-661
- hsa-miR-1207-3p
- hsa-miR-4254
- hsa-miR-216a-5p
- hsa-miR-4639-3p
- hsa-miR-1271-3p
- hsa-miR-550a-3-5p
- hsa-miR-6787-3p
- hsa-miR-6777-3p
- hsa-miR-7110-3p
- hsa-miR-505-5p
